# leukotriene-C4 synthase activity

Organism: Gallus gallus
Source: Gene Ontology annotations
Aspect: molecular function
Evidence codes: IBA biological aspect of ancestor; IEA electronic annotation

Catalysis of the reaction: leukotriene C(4) = glutathione + leukotriene A(4).

Genes annotated directly (4):
- GSTM2 (glutathione S-transferase mu 2 (muscle)): enables, IEA
- MGST2 (microsomal glutathione S-transferase 2): enables, IEA
- MGST3 (microsomal glutathione S-transferase 3): enables, IEA
- LTC4S (leukotriene C4 synthase): enables, IEA; IBA

Identifier: GO:0004464
Parent terms: is a carbon-sulfur lyase activity
